Transcription factor: Sp8 (trans-acting transcription factor 8)
Species: Mus musculus
Database: TFLink, small-scale evidence

Targets (3):
- Nr2f1 (nuclear receptor subfamily 2, group F, member 1): inferred by curator [TRRUST]; PMID 23307639, 29087512
- Fgf8 (fibroblast growth factor 8): inferred by curator [TRRUST]; PMID 17509151, 16571633, 29087512
- Fgf10 (fibroblast growth factor 10): inferred by curator [TRRUST]; PMID 15358670, 29087512
